# Increased Circulating Unsaturated Transferrin Level MP:0011896

Organism: Mus musculus
Source: Enrichr library MGI Mammalian Phenotype Level 4 2024
Set type: genes associated with a phenotype
Resource: http://www.informatics.jax.org/

Genes (13):
Abcb11, Bach2, Col11a2, Cp, Cyp7a1, Gast, Mettl23, Msh5, Pepd, Plekha1, Plekhf2, Slc40a1, Tmprss6
